Relations of Homo sapiens UBR3 in MSigDB transcription factor motif sets, through Pathway Commons

UBR3 has its expression controlled by ATP12A; CDX2; HMGA1; HSF1; IRF8; LEF1; LHX3; MYOD1; PAX2; STAT6; TCF3; VSX1; YY1.